Gene list: 20101236-SuppTable7b
Species: Homo sapiens
Database: Harmonizome dataset GeneSigDB Published Gene Signatures
Study: PMID:20101236
Link: http://genesigdb.org/genesigdb/signaturedetail.jsp?signatureId=20101236-SuppTable7b
Set type: PubMedID
Association: gene-PubMedID associations by PubMedID of publication reporting gene signature
Measurement: association by data aggregation

Genes (37):
ANAPC1 BCL6 C18ORF21 CAAP1 CAB39 CLTA DCTN6 EPB41L4B FBXO25 FXN GTF2E2 IARS1 JOSD1 LRRC74A LRRC8A MED27 MRPL44 NCAPH2 NCK2 NETO1 PLAA POLR1E PRPF4 S1PR3 SEMA4D
SF3A1 SFT2D3 SLC35F5 SNU13 TAF10 TEX10 TIMM10B TPTE TSN UBE2R2 VCP XRCC5
